Set: dgkq
Organism: Homo sapiens
Source: Harmonizome dataset GeneRIF Biological Term Annotations
Set type: biological term
Association: gene-biological term associations from literature-supported statements describing functions of genes
Measurement: association by literature curation
diacylglycerol kinase, theta 110kDa. The protein encoded by this gene contains three cysteine-rich domains, a proline-rich region, and a pleckstrin homology domain with an overlapping Ras-associating domain. It is localized in the speckle domains of the nucleus, and mediates the regeneration of phosphatidylinositol (PI) from diacylglycerol in the PI-cycle during cell signal transduction. [provided by RefSeq, Jul 2008] (NCBI Entrez Gene Database, 1609)

Genes (2):
DGKQ, GAK
